Cell type: M2 macrophage, Bone marrow
Species: Mus musculus
Database: CellMarker 2.0
Cell Ontology: CL:0000890
Papers: IL-13Ralpha1 is a surface marker for M2 macrophages influencing their differentiation and function. European journal of immunology 2013 (PMID 24281978) | Liraglutide dictates macrophage phenotype in apolipoprotein E null mice during early atherosclerosis. Cardiovascular diabetology 2017 (PMID 29110715) | Apolipoprotein A-I mimetic peptide 4F suppresses tumor-associated macrophages and pancreatic cancer progression. Oncotarget 2017 (PMID 29245934) | The ATP-Binding Cassette Gene ABCF1 Functions as an E2 Ubiquitin-Conjugating Enzyme Controlling Macrophage Polarization to Dampen Lethal Septic Shock. Immunity 2019 (PMID 30770245) | Mannose receptor (CD206) activation in tumor-associated macrophages enhances adaptive and innate antitumor immune responses. Science translational medicine 2020 (PMID 32051227) | High-throughput phenotypic screen and transcriptional analysis identify new compounds and targets for macrophage reprogramming. Nature communications 2021 (PMID 33536439)
Tissue: Bone marrow
Condition: normal

Marker genes (12):
- Adgre1 (adhesion G protein-coupled receptor E1): reported as F4/80; experiment (PMID 29245934)
- Arg1 (arginase, liver): reported as Arg-1; experiment (PMID 29110715, 29245934, 33536439)
- Ccl22 (C-C motif chemokine ligand 22): experiment (PMID 29245934)
- Cd163 (CD163 antigen): experiment (PMID 29110715)
- Chil3 (chitinase-like 3): reported as Ym1; experiment (PMID 33536439)
- IL-13R-alpha1: experiment (PMID 24281978)
- Il10 (interleukin 10): experiment (PMID 29110715)
- Itgam (integrin alpha M): experiment (PMID 29245934)
- Mrc1 (mannose receptor, C type 1): experiment (PMID 29245934)
- Retnla (resistin like alpha): reported as Fizz1; experiment (PMID 33536439)
- Tgfb1 (transforming growth factor, beta 1): reported as Tgfb; experiment (PMID 33536439)
- Vegfa (vascular endothelial growth factor A): experiment (PMID 33536439)
